# ZNF572 (zinc finger protein 572)

Organism: Homo sapiens
Source: ChEA3 tissue library, cervix
Content: genes co-expressed with the factor in samples of this tissue

Co-expressed genes (300):
PRPF39, FAM76B, BTAF1, ETAA1, ZC3H11A, ZNF300, SLC25A36, SNX13, ALG10B, ZNF248, SMCHD1, ZBED5, PHOSPHO2, DMXL1, PTAR1, CEP295, NTAN1P2, PTPN4, TTC14, PANK3, WDR11, SACS, VWDE, KLHDC2, RANBP2,
PAXBP1, PDCD2, TARBP1, U2SURP, RANBP6, VPS13A, PEX1, BRWD1, ATR, WDR35, SETD6, TIA1, ZNF451, PTCD3, DNM1L, CCT6A2P, ZXDA, ZFP62, KNTC1, RP11-568G11.4, ECPAS, DOP1A, EIF4A2, MED23, ANAPC5,
MTX3, ZBTB26, RP11-210N13.1, ZNF449, ZMYM2, PTPDC1, DHX15, TAF1D, ZGRF1, REV1, ZBTB37, ACKR4, HECTD2, CREBZF, CPSF6, ZNF678, IMMP1LP1, SLC35F5, SLC4A7, CASD1, BIRC6, RP11-192M23.1, RNPC3, BLTP1, ANAPC4,
CRYZP1, USP34, MPHOSPH9, FBXO9, RP11-573D15.1, ZNF207, CCAR1, RBM12B, ZDBF2, THOC1, SF3B1, NR2C1, RP11-564D11.3, MRE11, RP11-1070B7.3, FHIP2A, PRPF40A, AC092881.1, CTAGE7P, FZD3, DGKE, USP47, TEX56P, TAS2R20, MRPL15P1,
RP3-408N23.4, CCT6A3P, AC013267.1, ZNF181, MON2, RP11-114F3.5, ACAD11, PRP4K, USP24, CD46, SENP6, RLIM, ATM, CEP57, ASB14, TPP2, FAM185A, RMP64, DCAF13P3, CEP290, XPO4, NSMCE4A, RGPD8, SLC5A3, DDX17,
MFSD8, PHF3, UBR5, TAS2R50, CTC-422A18.2, PDIK1L, DNAJC10, FAM185BP, ENTPD4, MLH3, PHIP, ZNF623, NKTR, RIMKLBP2, NAA25, TASOR2, IQCB1, YTHDC2, TAS2R31, KATNBL1P3, EIF3FP1, SLC11A2, SCO1, ARHGAP21, RNF19A,
PDE4D, TRPM7, SRSF10, RP11-578F21.1, CBX5P1, OR7E162P, CNTNAP4, SS18, KLHL11, GEN1, PRTG, AC064850.4, SFMBT1, RBAK, DENND11, IARS1, OTUD3, RABGGTB, AHCTF1, LUC7L3, ORMDL1, RP11-241F15.1, RAG2, ZNF81, PLEKHA8,
TLCD4-RWDD3, NHLRC3, TAS2R15P, ZNF195, DMTF1, KLHL31, TAS2R14, ZDHHC23, CCDC66, RCOR3, SPIN3, CEP350, HNRNPDL, RP11-474L23.3, USP45, ANKRD36, CCDC14, TUBE1, IFT80, HSPA8P19, RP11-573M3.3, FRA10AC1, HNRNPH1, SREK1, CMTR2,
CAPN7, RP11-728K20.1, ZBTB33, GOLGB1, ZNF621, ZNF189, TRAF5, ETNK1, MTERF2, RGPD6, NUFIP2, EPM2AIP1, RP11-289A15.1, ZNF121, MBLAC2, KRIT1, MCM9, ZFAND1, TCERG1, TTC21B, RP11-18B3.3, PRKD3, BRS3, SKIC3, SHPRH,
ERCC6L2, CEP120, NUP107, ZNF510, RP11-62C3.8, CBR4, DMD, CPD, PUS7L, RP11-107K17.2, BDP1, RP11-474D14.2, SLC10A5, LGR4, KCTD9P1, GNL3, SRSF11, SMIM18, FNBP4, FBXO22, RP11-384B12.2, WDR33, CTD-2272D18.2, CHUK, FZD4,
FIGNL1, LRIG3, ZBED6, VPS54, ZDHHC17, USH2A, DORIP1, EFCAB7, MFN1, RBM26, RNF138P1, POGLUT2P1, RP11-30L15.4, HEATR1, SLF1, LMBR1, CENPF, RP11-123N4.4, AKAP9, MPDZ, NBAS, EIF4A1, TRMT13, CDCA7, PIK3C2A,
ATG2B, CHD1, THOC2, CRYGS, SETX, RP11-631M21.7, NAPB, FBXL4, UGGT2, WDR5B, ZNF594, CHML, MARCHF6, ZNF33B, ZNF460, UBA5, ZRANB2, TAS2R64P, TDRD3, RBM45, RABEP1, ANKRD10, NUDT13, TUT4, ADAT2
